Organism: Mus musculus
Source: miEAA, miRWalk Pathways mature

microRNAs (10):
- mmu-let-7b-5p
- mmu-let-7d-5p
- mmu-miR-124-3p
- mmu-miR-149-5p
- mmu-miR-19b-3p
- mmu-miR-24-3p
- mmu-miR-301b-3p
- mmu-miR-324-3p
- mmu-miR-425-5p
- mmu-miR-758-3p

microRNA set: WP570 Monoamine GPCRs
